Organism: Mus musculus
Source: Alliance of Genome Resources curated wild-type expression
Aspect: anatomical structure
Further genes annotated only to more specific terms: 778

Genes expressed here (41):
- Sox9 (SRY (sex determining region Y)-box 9): (TS23, immunohistochemistry) PMID:15371327
- Tcp11l2 (t-complex 11 (mouse) like 2): (TS23, RNA in situ) PMID:21267068
- Nog (noggin): (TS23, RNA in situ) PMID:15371327
- Pthlh (parathyroid hormone-like peptide): (TS21, RNA in situ) PMID:12538525
- Hoxa11 (homeobox A11): (TS20, RNA in situ) PMID:19247936
- Arf4 (ARF GTPase 4): (TS23, RNA in situ) PMID:21267068
- Epb41l1 (erythrocyte membrane protein band 4.1 like 1): (TS23, RNA in situ) PMID:21267068
- Itgb6 (integrin beta 6): (TS23, RNA in situ) PMID:21267068
- Hoxa13 (homeobox A13): (TS28, RT-PCR) PMID:11850178; (TS24, RT-PCR) PMID:11850178; 1 more
- Glipr2 (GLI pathogenesis-related 2): (TS23, RNA in situ) PMID:21267068
- Sh3glb2 (SH3-domain GRB2-like endophilin B2): (TS23, RNA in situ) PMID:21267068
- Ihh (Indian hedgehog): (TS20, RNA in situ) PMID:12538525; (TS23, RNA in situ) PMID:12538525
- Wnt5a (WNT family member 5A): (TS23, RNA in situ) PMID:12538525
- Crabp2 (cellular retinoic acid binding protein II): (TS23, RNA in situ) PMID:21267068
- Paqr4 (progestin and adipoQ receptor family member IV): (TS23, RNA in situ) PMID:21267068
- Cyp26b1 (cytochrome P450, family 26, subfamily b, polypeptide 1): (TS22, RNA in situ) PMID:11744378
- Osr1 (odd-skipped related transcription factor 1): (TS20, RNA in situ) PMID:10473132
- Phex (phosphate regulating endopeptidase homolog, X-linked): (TS23, RNA in situ) PMID:21267068
- Atp6v1b1 (ATPase, H+ transporting, lysosomal V1 subunit B1): (TS23, RNA in situ) PMID:21267068
- Hoxd13 (homeobox D13): (TS28, RT-PCR) PMID:11850178; (TS27, RT-PCR) PMID:11850178; 1 more
- Gdf5 (growth differentiation factor 5): (TS23, RNA in situ) PMID:21267068; (TS20, RNA in situ) PMID:15371327
- Srpx2 (sushi-repeat-containing protein, X-linked 2): (TS23, RNA in situ) PMID:21267068
- Meis1 (Meis homeobox 1): (TS20, RNA in situ) PMID:19247936
- Unc5d (unc-5 netrin receptor D): (TS20, RNA in situ) PMID:12351186
- Scx (scleraxis scleraxis bHLH transcription factor): (TS23, RNA in situ) PMID:15371327; (TS20, RNA in situ) PMID:11585810
- Ctnnb1 (catenin beta 1): (TS23, immunohistochemistry) PMID:15371327
- Nrxn1 (neurexin I): (TS23, RNA in situ) PMID:21267068
- Col10a1 (collagen, type X, alpha 1): (TS20, RNA in situ) PMID:12538525; (TS23, RNA in situ) PMID:12538525; 1 more
- Rpl10 (ribosomal protein L10): (TS22, immunohistochemistry) PMID:10234813
- Runx2 (runt related transcription factor 2): (TS20, RNA in situ) PMID:12538525; (TS23, RNA in situ) PMID:15371327
- Pth1r (parathyroid hormone 1 receptor): (TS20, RNA in situ) PMID:12538525
- Klf4 (Kruppel-like transcription factor 4 (gut)): (TS23, RNA in situ) PMID:21267068
- Fgd1 (FYVE, RhoGEF and PH domain containing 1): (TS23, RNA in situ) PMID:21267068
- Six1 (sine oculis-related homeobox 1): (TS21, RNA in situ) PMID:7720577
- Nxpe2 (neurexophilin and PC-esterase domain family, member 2): (TS23, RNA in situ) PMID:21267068
- Lypd1 (Ly6/Plaur domain containing 1): (TS23, RNA in situ) PMID:21267068
- Wnt5b (WNT family member 5B): (TS23, RNA in situ) PMID:12538525
- Mylpf (myosin light chain, phosphorylatable, fast skeletal muscle): (TS23, RNA in situ) PMID:21267068
- Ccnd1 (cyclin D1): (TS26, immunohistochemistry) PMID:12538525; (TS25, immunohistochemistry) PMID:12538525
- Rbl2 (RB transcriptional corepressor like 2): (TS25, immunohistochemistry) PMID:12538525; (TS26, immunohistochemistry) PMID:12538525
- Hoxd11 (homeobox D11): (TS24, RT-PCR) PMID:11850178; (TS27, RT-PCR) PMID:11850178; 1 more

Structure: arm
Identifier: EMAPA:17413
Parent terms: part of forelimb
Child terms with annotated genes: elbow (52); forearm (381); upper arm (689); arm muscle (118); arm skin (3)
